Organism: Homo sapiens
Source: DSigDB
Evidence: kinase inhibitor profiling, Kinome Scan panel

Targets (49):
- ABL1 (ABL proto-oncogene 1, non-receptor tyrosine kinase): Kd 480.0 nM; Kd 800.0 nM; Kd 700.0 nM; Kd 620.0 nM
- AURKC (aurora kinase C): Kd 750.0 nM
- BMPR1B (bone morphogenetic protein receptor type 1B): Kd 1000.0 nM
- BRAF (B-Raf proto-oncogene, serine/threonine kinase): Kd 430.0 nM; Kd 730.0 nM
- CSF1R (colony stimulating factor 1 receptor): Kd 7.9 nM
- DDR1 (discoidin domain receptor tyrosine kinase 1): Kd 57.0 nM
- DDR2 (discoidin domain receptor tyrosine kinase 2): Kd 98.0 nM
- EPHB6 (EPH receptor B6): Kd 81.0 nM
- FGFR1 (fibroblast growth factor receptor 1): Kd 990.0 nM
- FGFR2 (fibroblast growth factor receptor 2): Kd 210.0 nM
- FGFR3 (fibroblast growth factor receptor 3): Kd 620.0 nM; Kd 740.0 nM
- FLT1 (fms related receptor tyrosine kinase 1): Kd 14.0 nM
- FLT3 (fms related receptor tyrosine kinase 3): Kd 810.0 nM; Kd 740.0 nM
- FLT4 (fms related receptor tyrosine kinase 4): Kd 27.0 nM
- FRK (fyn related Src family tyrosine kinase): Kd 750.0 nM
- GAK (cyclin G associated kinase): Kd 200.0 nM
- IRAK3 (interleukin 1 receptor associated kinase 3): Kd 800.0 nM
- KDR (kinase insert domain receptor): Kd 14.0 nM
- KIT (KIT proto-oncogene, receptor tyrosine kinase): Kd 500.0 nM; Kd 1.8 nM; Kd 33.0 nM; Kd 1000.0 nM
- LIMK1 (LIM domain kinase 1): Kd 720.0 nM
- LIMK2 (LIM domain kinase 2): Kd 390.0 nM
- MAP2K4 (mitogen-activated protein kinase kinase 4): Kd 590.0 nM
- MAP2K5 (mitogen-activated protein kinase kinase 5): Kd 480.0 nM
- MAP3K11 (mitogen-activated protein kinase kinase kinase 11): Kd 740.0 nM
- MAP3K19 (mitogen-activated protein kinase kinase kinase 19): Kd 940.0 nM
- MAP3K2 (mitogen-activated protein kinase kinase kinase 2): Kd 290.0 nM
- MAP3K9 (mitogen-activated protein kinase kinase kinase 9): Kd 290.0 nM
- MAP4K1 (mitogen-activated protein kinase kinase kinase kinase 1): Kd 750.0 nM
- NEK2 (NIMA related kinase 2): Kd 980.0 nM
- PDGFRA (platelet derived growth factor receptor alpha): Kd 4.9 nM
- PDGFRB (platelet derived growth factor receptor beta): Kd 2.0 nM
- PI4KB (phosphatidylinositol 4-kinase beta): Kd 960.0 nM
- PIP4K2C (phosphatidylinositol-5-phosphate 4-kinase type 2 gamma): Kd 280.0 nM
- PLK4 (polo like kinase 4): Kd 290.0 nM
- RAF1 (Raf-1 proto-oncogene, serine/threonine kinase): Kd 900.0 nM
- RET (ret proto-oncogene): Kd 310.0 nM; Kd 270.0 nM
- RIOK2 (RIO kinase 2): Kd 610.0 nM
- RIPK1 (receptor interacting serine/threonine kinase 1): Kd 260.0 nM
- RIPK2 (receptor interacting serine/threonine kinase 2): Kd 580.0 nM
- ROS1 (ROS proto-oncogene 1, receptor tyrosine kinase): Kd 920.0 nM
- SLK (STE20 like kinase): Kd 240.0 nM
- STK10 (serine/threonine kinase 10): Kd 84.0 nM
- STK16 (serine/threonine kinase 16): Kd 360.0 nM
- STK36 (serine/threonine kinase 36): Kd 470.0 nM
- TAOK1 (TAO kinase 1): Kd 240.0 nM
- TAOK3 (TAO kinase 3): Kd 45.0 nM
- TIE1 (tyrosine kinase with immunoglobulin like and EGF like domains 1): Kd 700.0 nM
- TNIK (TRAF2 and NCK interacting kinase): Kd 310.0 nM
- TTK (TTK protein kinase): Kd 150.0 nM

Compound: Pazopanib
